Organism: Homo sapiens
Source: Harmonizome dataset HPO Gene-Disease Associations
Set type: phenotype
Association: gene-phenotype associations by mapping disease genes to disease phenotypes
Measurement: association by data aggregation

Genes (11):
ATP6V0A2, EDA, EDAR, FBLN5, FGFR2, MED12, NAA10, PIK3R1, PLOD1, PYCR1, ZNF469

Gene set: premature skin wrinkling
The presence of an increased degree of wrinkling (irregular folds and indentations) of the skin as compared with age-related norms. (Human Phenotype Ontology, HP_0100678)
Link: http://compbio.charite.de/hpoweb/showterm?id=HP:0100678
